GMP metabolic process
Candida albicans SC5314, Gene Ontology annotations

The chemical reactions and pathways involving GMP, guanosine monophosphate.

Identifier: GO:0046037
Synonyms: GMP metabolism
Parent terms: is a purine ribonucleotide metabolic process; is a purine ribonucleoside monophosphate metabolic process
Child terms with annotated genes: GMP biosynthetic process (3)
Aspect: biological process
Evidence codes: IMP mutant phenotype

Genes annotated directly (1):
- GUA1 (GMP synthase (glutamine-hydrolyzing)): acts upstream of or within, IMP PMID:20082641

Further genes annotated to more specific terms (2):
HPT1, IMH3
